Organism: Rattus norvegicus
Source: Gene Ontology annotations
Aspect: biological process
Evidence codes: ISO sequence orthology

Genes annotated directly (1):
- Cacna1a (calcium voltage-gated channel subunit alpha1 A): acts upstream of or within, ISO

Further genes annotated to more specific terms (8):
- Atp1a1 (ATPase Na+/K+ transporting subunit alpha 1)
- Prl (prolactin)
- Bmp2 (bone morphogenetic protein 2)
- Pde8b (phosphodiesterase 8B)
- Bmp5 (bone morphogenetic protein 5)
- Wnt4 (Wnt family member 4)
- Dkk3 (dickkopf WNT signaling pathway inhibitor 3)
- Rest (RE1-silencing transcription factor)

GO term: negative regulation of hormone biosynthetic process
Any process that stops, prevents, or reduces the frequency, rate or extent of the chemical reactions and pathways resulting in the formation of hormones.
Identifier: GO:0032353
Synonyms: down regulation of hormone biosynthetic process; down-regulation of hormone biosynthetic process; downregulation of hormone biosynthetic process
Parent terms: is a negative regulation of biosynthetic process; is a negative regulation of hormone metabolic process; is a regulation of hormone biosynthetic process
Regulates: negatively regulates hormone biosynthetic process
Child terms with annotated genes: negative regulation of steroid hormone biosynthetic process (6); negative regulation of estrogen biosynthetic process (1); negative regulation of androgen biosynthetic process (1); negative regulation of progesterone biosynthetic process (1)
